Organism: Macaca mulatta
Source: Gene Ontology annotations
Aspect: molecular function
Evidence codes: IBA biological aspect of ancestor; IEA electronic annotation

Genes annotated directly (6):
- CLTB: enables, IBA
- SNAP91 (synaptosome associated protein 91): enables, IBA
- LOC703257: enables, IBA
- GPR107 (G protein-coupled receptor 107): enables, IBA; IEA
- CLTA: enables, IBA; IEA
- PICALM (phosphatidylinositol binding clathrin assembly protein): enables, IEA; IBA

Genes annotated directly: enables, IEA (4):
- CEMIP (cell migration inducing hyaluronidase 1)
- LMBRD1 (LMBR1 domain containing 1)
- LRP1 (LDL receptor related protein 1)
- TOM1 (target of myb1 membrane trafficking protein)

GO term: clathrin heavy chain binding
Binding to a clathrin heavy chain.
Identifier: GO:0032050
Parent terms: is a clathrin binding
